Transcription factor: ZNF641 (zinc finger protein 641)
Species: Homo sapiens
Database: ChEA3 tissue library, lymphatic
Content: genes co-expressed with the factor in samples of this tissue

Co-expressed genes (300):
TAS2R64P, NR2C2, AC019070.1, ATXN1, DMRTC1B, CIMAP1A, GRAMD4P3, DMRTC1, LRRC4, FAM209A, ASZ1, EFCAB10, RP11-428G5.4, IGHV4-28, RPRD2, SEMA4D, LTB4R2, MUC20P1, CNN3P1, NRADDP, RP5-935K16.2, IGHV3-52, ZC3H11D, IGHV3OR16-12, RNF5P1,
CXorf58, CEP162, MBOAT4, U91328.2, AC007041.2, SLC25A6P6, TRAF6P1, RP11-510I21.1, RP11-51L5.7, AP000721.4, ZNF736P8Y, XXBAC-B562F10.12, CTD-2192J16.24, ZNF324, RP11-215G15.4, DDX10P2, PTGES3P3, TMPRSS12, PMS2P11, IGHV4-59, NCAPD2P1, TAFA2, RP11-314A15.2, PCARE, RP11-210K20.6,
ZNF101P2, HNRNPA1P12, PABPC1P10, AC016716.1, AP3B2, RP3-514P16.1, RP4-791C19.1, RP1-232L22__B.1, RNF39, CH507-42P11.1, TLR8, ZNF564, SLC25A41, UBE2L5, JPH4, AC020983.5, RPS7P14, RP11-347H15.2, RPS10P3, NBPF17P, AC233755.1, HSFX1, IL5RA, AC012066.1, SOCS7,
RP11-435F17.1, RPL21P122, GAPDHP68, SPMIP4, DZANK1, SRP68, KCNJ5-AS1, RP1-303A1.1, PROCA1, RP11-231C18.3, ZBTB44, RP5-994D16.12, YWHAZP3, EIF2S3B, DCP2, SETD1B, CTD-2207O23.3, AC008268.2, RSF1, CH17-60O17.5, FBXW4P1, TBL1X, RP11-1348G14.1, RCOR3, DOCK11,
RP11-466F5.9, PDK3, RPL7P21, KCNJ14, IGHV4-61, GPATCH1, AP002962.1, ARSG, TAF8, RP11-791G16.2, RP11-47G11.2, AAK1, RP11-680E19.1, SLC35E2A, ST8SIA4, SERBP1P5, RPL23AP82, NEMP2, AFG1L, PRMT3, AL023806.1, ARL5C, RP11-729L2.2, GALNT3, NIF3L1,
NRL, CTD-2651B20.5, RP5-994D16.11, IGHV3-72, CTB-52I2.4, POU2F1, PPP1R42, CTB-134H23.2, CDNF, TENT2, KRT42P, AC018755.16, VPS8, ARMC3, GNPTAB, IGHV1-58, CTD-2554C21.1, FAM27E3, UFSP1, BAZ2A, STMND1, CCNG2, IGKV3D-15, ETV2, CILK1,
MCM9, C1orf74, CCDC38, DOCK8, RBM33, MR1, ZNF235, MTCO3P22, CA14, ZNF767P, CHRNE, PAG1, MS4A7, RPL12P8, ZNF585B, ARID1A, SFT2D2, DNAAF6, TRIM52, RP11-196G11.1, SEPTIN7P2, CTC1, FAM13B, PIK3AP1, UTP14C,
RP11-15G8.1, TADA2B, EDEM1, KDM5A, GAPDHP1, LIG4, ZFP14, PRG3, EXTL1, H2BC21, C19orf44, TEFM, GOLGA8S, SETP5, EWSR1, SH2D3A, CNOT2, AMIGO3, MAP3K4, KCNH3, MAGED4, CDK13, PRR14L, MSNP1, CHRNA7,
DPP9, SOS2, ZZEF1, KIAA1958, VAV1, ZNF429, ZBTB1, FASTKD4, WDR37, EIF4E3, SYCP3, KPNA5, EP400, AC009060.2, CTD-2319I12.10, FXYD7, DNAJC24, NLRP12, ZGPAT, LRRN2, ZC3HAV1, WDR5B, C2orf42, XXBAC-BPG248L24.12, CTNND2,
SPATA20P1, ZSCAN12, SPG11, RPS11P6, SUSD6, TLE3, MARK2, ATM, AGO3, RPS7P11, AKAP10, RP11-974F13.5, KCNA2, POGLUT1, RSBN1L, NCKAP1L, NSD1, KLF13, ANKHD1, ELL, ZBTB37, GRK3, PPBP, MYCBPAP, TRAPPC10,
TLR7, ZNF106, ARAP2, GSG1, GPR88, IGHV3-23, DGKE, YY1AP1, UGT2A1, PIPSL, ITGA2B, RP11-340I6.6, ADCY7, NFX1, DNM1P47, CCDC81, MS4A6A, LNPEP, AMBRA1, IGHV3-66, RHBDD1, SETDB1, CHST11, MAP3K2, DOCK2,
DELEC1, SLC16A5, NPM1P14, C19orf48P, NOL8, PTPRC, KRTCAP3, KANSL1, FAM110B, MSL2, PRPF8, IGLC7, DCAF1, CTD-2583A14.10, SLC36A1, PTPRJ, PCDH20, SLC25A53, HES7, TMEM63C, ZNF665, SFMBT2, ANKRD44, CLCN3P1, FTH1P3
